# RPLP0

Organism: Homo sapiens
Source: Enrichr library huMAP
Set type: proteins that physically interact with the named protein or belong to its complex
Resource: http://proteincomplexes.org/

Genes (61):
ATP5F1A, BTF3, EBNA1BP2, EEF1A1, EEF1G, FAU, FBL, G3BP1, H1-5, HNRNPC, HNRNPU, HSP90AB1, IGF2BP1, MTHFD1, MTHFD1L, NAP1L1, NOLC1, PES1, RIOX2, RPF2, RPL10, RPL10A, RPL11, RPL12, RPL13,
RPL14, RPL21, RPL22, RPL23A, RPL26, RPL27, RPL27A, RPL3, RPL30, RPL34, RPL35A, RPL39, RPL6, RPL7, RPLP2, RPS14, RPS15, RPS15A, RPS20, RPS25, RPS27, RPS27A, RPS3, RPS3A, RPS4X,
RPS5, RPS7, RPS8, RPS9, SLC25A5, SND1, SRP14, SRPK2, TSR1, TUFM, YBX1
